Gene list: TTF1 (Nkx2-1)
Species: Homo sapiens
Database: Harmonizome dataset MotifMap Predicted Transcription Factor Targets
Set type: transcription factor
Association: target gene-transcription factor associations predicted using known transcription factor binding site motifs
Measurement: association by computational motif search

Genes (8):
- MSL1 (MSL complex subunit 1)
- EMSY (EMSY transcriptional repressor, BRCA2 interacting)
- HOXA1 (homeobox A1)
- EGF (epidermal growth factor)
- GALNT3 (polypeptide N-acetylgalactosaminyltransferase 3)
- RRAGC (Ras related GTP binding C)
- NOS3 (nitric oxide synthase 3)
- NALCN (sodium leak channel, non-selective)
